Gene set: Abnormal Adipose Tissue Morphology MP:0000003
Species: Mus musculus
Database: Enrichr library MGI Mammalian Phenotype Level 4 2024
Set type: genes associated with a phenotype
Resource: http://www.informatics.jax.org/

Genes (18):
Acadvl Spart Arid5b Enpp1 Fgf21 Ncor1 Ppard Abhd6 Gnas Pgf Lepr Bco2 Fgf10 Npr3 Ncoa3 Anxa1 Lpl Brd2
